Gene list: wnt2
Organism: Homo sapiens
Source: Harmonizome dataset GeneRIF Biological Term Annotations
Set type: biological term
Association: gene-biological term associations from literature-supported statements describing functions of genes
Measurement: association by literature curation
wingless-type MMTV integration site family member 2. This gene is a member of the WNT gene family. The WNT gene family consists of structurally related genes which encode secreted signaling proteins. These proteins have been implicated in oncogenesis and in several developmental processes, including regulation of cell fate and patterning during embryogenesis. Alternatively spliced transcript variants have been identified for this gene. [provided by RefSeq, Jul 2008] (NCBI Entrez Gene Database, 7472)

Genes (13):
CTNNBIP1, EN2, FZD8, FZD9, LGALS3, NOTCH1, NOTCH2, RELN, SFRP4, STAT3, STC1, WNT2, WNT2B
